Organism: Pseudomonas aeruginosa PAO1
Source: Gene Ontology annotations
Aspect: molecular function
Evidence codes: IEA electronic annotation

Genes annotated directly (2):
- PA0578 (hypothetical protein): enables, IEA
- gatB (aspartyl/glutamyl-tRNA amidotransferase subunit B): enables, IEA

Further genes annotated to more specific terms (12):
- purL (phosphoribosylformylglycinamidine synthase)
- nadE (NAD synthetase)
- PA3459 (glutamine amidotransferase)
- carA (carbamoyl phosphate synthase small subunit)
- gatA (aspartyl/glutamyl-tRNA amidotransferase subunit A)
- carB (carbamoyl phosphate synthase large subunit)
- cobB (hydrogenobyrinate a,c-diamide synthase)
- phzH (phenazine-modifying protein)
- gatC (aspartyl/glutamyl-tRNA amidotransferase subunit C)
- guaA (GMP synthase)
- PA1214 (hypothetical protein)
- PA2084 (asparagine synthetase)

GO term: carbon-nitrogen ligase activity, with glutamine as amido-N-donor
Catalysis of the transfer of the amide nitrogen of glutamine to a substrate. Usually composed of two subunits or domains, one that first hydrolyzes glutamine, and then transfers the resulting ammonia to the second subunit (or domain), where it acts as a source of nitrogen.
Identifier: GO:0016884
Parent terms: is a ligase activity, forming carbon-nitrogen bonds
Child terms with annotated genes: GMP synthase (glutamine-hydrolyzing) activity (1); NAD+ synthase (glutamine-hydrolyzing) activity (1); asparagine synthase (glutamine-hydrolyzing) activity (4); carbamoyl-phosphate synthase (glutamine-hydrolyzing) activity (2); phosphoribosylformylglycinamidine synthase activity (1); cobyrinic acid a,c-diamide synthase activity (1); hydrogenobyrinic acid a,c-diamide synthase (glutamine-hydrolysing) activity (1); asparaginyl-tRNA synthase (glutamine-hydrolyzing) activity (2); glutaminyl-tRNA synthase (glutamine-hydrolyzing) activity (3)
